GO term: plasma membrane acetate transport
Species: Aspergillus nidulans FGSC A4
Database: Gene Ontology annotations
Description: The directed movement of acetate across a plasma membrane.
Identifier: GO:0006847
Parent terms: is a acetate transmembrane transport
Aspect: biological process
Evidence codes: IBA biological aspect of ancestor; IMP mutant phenotype

Genes annotated directly (3):
- ANIA_01839 (putative ammonium permease acpB): involved in, IBA | acts upstream of or within, IMP PMID:25708319
- acpA (acyl carrier protein): involved in, IBA | acts upstream of or within, IMP PMID:18302536
- ANIA_07317 (acetate uptake transporter family protein): involved in, IBA
